osteoporosis
Homo sapiens, GenCC gene-disease validity submissions

Identifier: MONDO:0005298

Genes (1):
- WNT11 (Wnt family member 11): strong (autosomal dominant, PanelApp Australia) PMID:34875064; limited (autosomal recessive, LiferaOmics) PMID:34875064

Shown not to apply (1):
- CALCR (calcitonin receptor): no known disease relationship (unknown, Labcorp Genetics (formerly Invitae))
